# Focal hyperintensity of cerebral white matter on MRI

Organism: Homo sapiens
Source: Human Phenotype Ontology gene annotations

An abnormal area of increased brightness (hyperintensity) that is limited to one particular area.

Genes with this phenotype in their diseases (2):
- TREX1 (three prime repair exonuclease 1): Retinal vasculopathy with cerebral leukoencephalopathy and systemic manifestations (ORPHA:247691, occasional)
- PDP1 (pyruvate dehydrogenase phosphatase catalytic subunit 1): Pyruvate dehydrogenase phosphatase deficiency (ORPHA:79246, frequent)

Identifier: HP:0040328
Parent terms: is a Focal white matter lesions; is a Hyperintensity of cerebral white matter on MRI
